Organism: Homo sapiens
Source: Enrichr library huMAP
Set type: proteins that physically interact with the named protein or belong to its complex
Resource: http://proteincomplexes.org/

Genes (9):
VPS72, MBTD1, MORF4L1, BRD8, YEATS4, JAZF1, MEAF6, ACTR6, MORF4L2

Set: EPC2
